# regulation of clathrin-mediated endocytosis

Organism: Homo sapiens
Source: Harmonizome dataset GO Biological Process Annotations
Set type: biological process
Association: gene-biological process associations from curated gene annotations
Measurement: association by literature curation

Any process that modulates the frequency, rate or extent of clathrin-mediated endocytosis. (Gene Ontology, GO_2000369)

Genes (11):
- AAK1 (AP2 associated kinase 1)
- DAB2 (DAB adaptor protein 2)
- DNAJC6 (DnaJ heat shock protein family (Hsp40) member C6)
- PIK3CB (phosphatidylinositol-4,5-bisphosphate 3-kinase catalytic subunit beta)
- PROM2 (prominin 2)
- SCYL2 (SCY1 like pseudokinase 2)
- SMAP1 (small ArfGAP 1)
- SNAP91 (synaptosome associated protein 91)
- TNK2 (tyrosine kinase non receptor 2)
- UNC119 (unc-119 lipid binding chaperone)
- WASL (WASP like actin nucleation promoting factor)

Link: http://amigo.geneontology.org/amigo/term/GO:2000369
